Phenotype: abnormal response to exercise
Species: Mus musculus
Database: Mouse Genome Informatics, Mammalian Phenotype annotations of single-gene genotypes
Description: any anomaly in the physiological changes induced by controlled exercise
Identifier: MP:0012735
Parent terms: is a abnormal metabolism

Genes whose perturbation gives this phenotype (5):
- Gyg1 (glycogenin 1): Gyg1<tm1a(KOMP)Wtsi>/Gyg1<tm1a(KOMP)Wtsi> PMID:28683291
- Mylk3 (myosin light chain kinase 3): Mylk3<tm1.1Hkas>/Mylk3<tm1.1Hkas> PMID:23095280
- Ppard (peroxisome proliferator activator receptor delta): Ppard<tm1Dsvg>/Ppard<tm1Dsvg> PMID:25279796
- Sgcd (sarcoglycan, delta (dystrophin-associated glycoprotein)): Sgcd<tm1Ojml>/Sgcd<+> PMID:23695275
- Uqcc6 (ubiquinol-cytochrome c reductase complex assembly factor 6): Uqcc6<em1Lenh>/Uqcc6<em1Lenh> PMID:35977508
